GO term: NAD-dependent protein lysine deacetylase activity
Species: Saccharomyces cerevisiae S288C
Database: Gene Ontology annotations
Description: Catalysis of the reaction: N(6)-acetyl-L-lysyl-[protein] + NAD+ + H2O = L-lysyl-[protein] + 2''-O-acetyl-ADP-D-ribose + nicotinamide. This reaction transfers an acetyl group from a protein to NAD, producing nicotinamide.
Identifier: GO:0034979
Synonyms: NAD(+)-dependent protein deacetylase
Parent terms: is a NAD-dependent protein lysine deacylase activity
Child terms with annotated genes: histone deacetylase activity, NAD-dependent (5)
Aspect: molecular function
Evidence codes: IEA electronic annotation

Genes annotated directly: enables, IEA (5):
HST1 HST2 HST3 HST4 SIR2
